# abnormal adipose tissue development

Organism: Mus musculus
Source: Mouse Genome Informatics, Mammalian Phenotype annotations of single-gene genotypes

anomaly in the process of the formation of the connective tissue composed of fat cells enmeshed in areolar tissue

Genes whose perturbation gives this phenotype (21):
- Adig (adipogenin): Adig<tm1.1(KOMP)Vlcg>/Adig<tm1.1(KOMP)Vlcg> PMID:33691105
- Ap1s2 (adaptor-related protein complex 1, sigma 2 subunit): Ap1s2<tm1Pschu>/Ap1s2<tm1Pschu> PMID:24928897; Ap1s2<tm1Pschu>/Y PMID:24928897
- Asap1 (ArfGAP with SH3 domain, ankyrin repeat and PH domain1): Asap1<Gt(RRS873)Byg>/Asap1<Gt(RRS873)Byg> PMID:31246957
- Bscl2 (BSCL2 lipid droplet biogenesis associated, seipin): Bscl2<tm1Geno>/Bscl2<tm1Geno> PMID:23680914
- Carm1 (coactivator-associated arginine methyltransferase 1): Carm1<tm2.1Mtb>/Carm1<tm2.1Mtb> PMID:19897492; Carm1<tm1Mtb>/Carm1<tm1Mtb> PMID:19897492
- Cspg4 (chondroitin sulfate proteoglycan 4): Cspg4<tm1Wbst>/Cspg4<tm1Wbst> PMID:22295099
- Lpin3 (lipin 3): Lpin3<tm1Reue>/Lpin3<tm1Reue> PMID:24634820
- Mad2l1bp (MAD2L1 binding protein): Mad2l1bp<tm1.2Itl>/Mad2l1bp<tm1.2Itl> PMID:27374329
- Mocos (molybdenum cofactor sulfurase): Mocos<em2(IMPC)Ics>/Mocos<em2(IMPC)Ics> PMID:35372998
- Ninj2 (ninjurin 2): Ninj2<em1Cqxu>/Ninj2<em1Cqxu> PMID:36504350
- Pcna (proliferating cell nuclear antigen): Pcna<tm1.1Scwh>/Pcna<tm1.1Scwh> PMID:23201573
- Phf2 (PHD finger protein 2): Phf2<tm1.1Yima>/Phf2<tm1.1Yima> PMID:23274892
- Prkg1 (protein kinase, cGMP-dependent, type I): Prkg1<tm1Hfm>/Prkg1<tm1Hfm> PMID:19952371
- Rapgef3 (Rap guanine nucleotide exchange factor (GEF) 3): Rapgef3<tm1.1Chen>/Rapgef3<tm1.1Chen> PMID:23263987
- Retsat (retinol saturase (all trans retinol 13,14 reductase)): Retsat<tm1Kpal>/Retsat<tm1Kpal> PMID:19940255
- Rplp1 (ribosomal protein lateral stalk subunit P1): Rplp1<tm1.1Melt>/Rplp1<tm1.2Melt> PMID:24959908
- Sh3pxd2b (SH3 and PX domains 2B): Sh3pxd2b<tm1.1Arte>/Sh3pxd2b<tm1.1Arte> PMID:27711054
- Tchp (trichoplein, keratin filament binding): Tchp<tm1Inag>/Tchp<tm1Inag> PMID:33691104
- Tle3 (transducin-like enhancer of split 3): Tle3<Gt(XP0165)Wtsi>/Tle3<Gt(XP0165)Wtsi> PMID:21459326
- Zfp217 (zinc finger protein 217): Zfp217<em1Sjia>/Zfp217<+> PMID:34065474
- Zfp467 (zinc finger protein 467): Zfp467<tm1.1(KOMP)Vlcg>/Zfp467<tm1.1(KOMP)Vlcg> PMID:33359894

Identifier: MP:0011167
Parent terms: is a abnormal adipose tissue morphology
